Set: Bladder-plasma cell
Species: Homo sapiens
Database: Harmonizome dataset Tabula Sapiens Gene-Cell Associations
Description: plasma cell from bladder associated with CL_0000786 (Tabula Sapiens)
Set type: cell type
Association: gene-cell type associations by differential expression of gene across cell types
Measurement: gene expression by RNA-seq

Genes (100):
JCHAIN, GPR15, SPAG4, DERL3, KCNK12, SSR4, FKBP11, MEI1, ANKRD28, TNFRSF18, DNAAF1, HSPA6, ETV7, HERPUD1, CCDC144A, MZB1, SDF2L1, SEC11C, AMPD1, SLAMF7, LGALS14, ADGRG5, CRYBA4, CRELD2, CFAP54,
ISG20, JSRP1, PIM2, CYSLTR1, ZFAND2A, PRDX4, CHST2, CTSW, ZNF215, MANF, PRDM1, RASGRP3, ESR2, RAB30, OTP, SPINK2, KCNN3, TNFRSF17, SPCS3, TP53INP1, TMEM140, TXNDC11, TOR3A, NUGGC, FICD,
CD38, CD27, FCRL5, TXNDC15, CYBA, TIFA, DNAJB9, BMP6, PELI1, SPCS2, IRF4, IL13, DUSP5, ABCB9, CCNI2, FBXW7, ERN1, HSP90B1, ICAM3, TAS1R3, EHMT1, UBE2J1, MAGEB2, DERL1, POU2AF1,
HSP90AA1, KNTC1, PGLYRP2, IL2RG, CYTIP, GLCCI1, HSPA5, BCL2L11, ITGB7, CASP10, GNG7, ACTRT3, IL5RA, WNT10A, ALG5, CREB3L2, SPCS1, ITM2C, BEX5, TNFRSF4, BIRC3, SLC1A4, UBE2QL1, SSR3, MYH15
